Disease: X-linked warfarin sensitivity
Species: Homo sapiens
Database: Alliance of Genome Resources disease annotations
Description: An inherited metabolic disorder that is characterized by bleeding complications when given warfarin for anticoagulation and that has material basis in variation in the F9 gene on chromosome Xq27.
Identifier: DOID:0080839
Synonyms: COUMARIN SENSITIVITY, X-LINKED
Parent terms: is a warfarin sensitivity
Evidence codes: IAGP association of genotype and phenotype

Associated genes (1):
- F9 (coagulation factor IX): implicated, IAGP
